Organism: Drosophila melanogaster
Source: Gene Ontology annotations
Aspect: biological process
Evidence codes: IBA biological aspect of ancestor; IEA electronic annotation

Genes annotated directly (2):
- Dhfr (Dihydrofolate reductase): involved in, IEA; IBA
- Pu (Punch): involved in, IEA

Further genes annotated to more specific terms (5):
Shmt, Mthfs, CG7560, Nmdmc, pug

GO term: tetrahydrofolate biosynthetic process
The chemical reactions and pathways resulting in the formation of tetrahydrofolate, 5,6,7,8-tetrahydrofolic acid, a folate derivative bearing additional hydrogens on the pterin group.
Identifier: GO:0046654
Synonyms: tetrahydrofolate anabolism; tetrahydrofolate biosynthesis; tetrahydrofolate formation; tetrahydrofolate synthesis
Parent terms: is a folic acid-containing compound biosynthetic process; is a tetrahydrofolate metabolic process
Child terms with annotated genes: tetrahydrofolate interconversion (5)
